Organism: Drosophila melanogaster
Source: Alliance of Genome Resources disease annotations
Evidence codes: IEA electronic annotation

Associated genes (2):
- Rtnl2 (Rtnl2): implicated via orthology, IEA based on RTN2 (Hsa)
- Rtnl1 (Reticulon-like1): implicated, CEA (Rtnl1<18>) PMID:36952540; CEA (Rtnl1<1.W>) PMID:36952540 | implicated via orthology, IEA based on RTN2 (Hsa)

Disease: hereditary spastic paraplegia 12
A hereditary spastic paraplegia that has material basis in mutation in the RTN2 gene on chromosome 19q13.
Identifier: DOID:0110765
Synonyms: autosomal dominant spastic paraplegia 12; autosomal dominant spastic paraplegia type 12; RTN2-RELATED CONDITION; SPG12
Parent terms: is a autosomal dominant disease; is a hereditary spastic paraplegia
